GOBP_REGULATION_OF_CYTOSKELETON_ORGANIZATION
Homo sapiens, MSigDB 2026.2.Hs, GO biological process

regulation of cytoskeleton organization

Exact source: GO:0051493

Members (512):
TMOD4, ARHGEF7, POC1B, MECP2, MID1IP1, NME7, DAAM2, SPAST, PIK3R1, PLEKHH2, PRKACA, TAC1, TJP1, TMEFF2, CRACD, CIT, TMSB4X, SAXO6, PDE4DIP, GPR65, HSPA1A, CDK2AP2, NAA80, CCSAP, BST2,
LIMK1, CORO1B, CHMP7, RIPOR2, SKA3, CKAP2, CDK5R2, DVL3, LIMA1, GMFB, STMN3, SSH3, PFN3, MAP2, LATS1, BIN1, BICD2, BST1, KANK1, ROCK2, TGFB2, SERPINF2, RHOG, GNAI1, NCK1,
TSC1, APC2, MYLK3, LMOD3, ALOX15, PRKD1, WASHC5, PPP2CA, ARPC5, CDK5R1, DIXDC1, SCIN, CCL24, TMOD1, TGFBR1, WDR1, FLNA, RNF4, CORO1A, CCDC88A, WASHC1, CAPZA1, PFN1, MYOC, MID1,
CYRIA, PRKAA1, CDC42, SNX9, S100A8, ARPIN, FLII, ARAP2, CAV3, LMOD1, TPM1, PPM1E, ROCK1, HAUS4, MYO3B, MTOR, IQGAP2, VIL1, INPP5J, TACSTD2, AVIL, ARHGAP40, HCLS1, CSF3, SORBS3,
EFNA5, MIR21, EPS8, CARMIL3, RHOF, INPPL1, FCHSD1, OCLN, CGNL1, RGS4, MAPK3, TRIOBP, KATNBL1, CHMP2A, S1PR1, PRKN, RAC3, DYRK1A, FES, HSPA1B, CXCL12, WASHC2C, CDC42EP2, ARHGAP44, CFL1,
CENATAC, CHMP4C, ARHGAP28, ECT2, RHPN2P1, PRKCE, NCKAP1, MAPRE3, ABITRAM, ARHGEF19, RNH1, CYLD, MAP1B, EVL, CDKL5, CEP97, ARHGAP35, RAC1, MAP1A, TRIM54, CCR7, GRHL3, BICD1, ITGB1BP1, HAUS8,
NCKAP1L, ITGB3, CCL11, PDXP, PAK1, APC, CHMP1B, TENM1, RALA, EDN1, KATNB1, STMN4, IQGAP1, CKAP5, PYCARD, SKA2, NEB, WHAMM, FSCN1, RICTOR, MTPN, VASP, RHOC, TRIP10, ARHGEF26,
CAMSAP3, NES, MIR335, SMAD3, CTTN, PLK4, PFDN2, HAUS3, SLC9A1, IFT54, CHMP4B, ARL2, CLIP1, TACC3, EPHA1, CCN2, NCK2, ODAM, TGFB3, RAC2, CHMP6, CAMSAP2, PAFAH1B1, CAPN2, RHPN1,
FER, SMAD4, F2RL1, S100A9, TMOD3, CDC42EP4, PREX1, SWAP70, BAIAP2L1, APOA1, ASAP3, ARHGAP17, ARAP3, ABL1, VPS4B, PEAK3, SLIT2, RAPGEF3, FAM107A, ESAM, F11R, RPS3, TUBB4A, CYRIB, ACTG1,
DRG1, PPP1R35, DLC1, WASF2, ARFIP1, TESK1, GMFG, ARHGAP6, TWF2, FKBP4, TOGARAM1, ABI2, PLEKHG2, SFRP1, TWF1, HAUS6, ARHGEF15, CFL2, TPX2, ARHGEF10, ADD3, LRP1, PLEK, AURKB, TBCD,
WASHC2A, TPPP, PSRC1, DIAPH1, FHOD3, SNCA, DYNC1H1, MIR138-1, PRUNE1, P2RX7, BAG4, CHMP4A, STAU2, WASHC3, SENP6, PDGFRB, BMP10, NAV3, CLIP3, WASH3P, ASB2, BCAS3, SYNPO2L, GPSM2, CEP120,
ARHGEF5, GAS2L1, ARF1, CDC42EP3, SPAG5, GAS2L2, MAPK1, MIR149, CDK10, EML3, LPAR1, BMERB1, MAP6D1, MTSS1, CARMIL2, RND1, RDX, CLTC, TMSB4Y, MAPRE1, LIMCH1, TAOK1, CCL21, BAIAP2L2, ABL2,
PPP2CB, RHOQ, KAT2A, ARFGEF1, ARHGAP18, NUP62, KAT2B, CD47, SYNPO, ARHGEF16, MLST8, SKA1, CAPZA2, CORO2B, GIT1, ADD2, CEP295, CAMSAP1, ARFIP2, CTNNA2, MAPK15, BAIAP2, RHOA, EML2, AKAP13,
PTK2B, CRK, CDC42EP1, FHOD1, CHMP5, ARHGEF2, TPR, CHMP3, RHPN2, PTK2, RHOBTB2, ARHGEF10L, RCC1, HNRNPU, CCNF, HAUS2, WAS, SHANK3, STMND1, CYFIP1, TAOK2, MAPRE2, PHLDB2, IQCJ-SCHIP1, CLASP2,
VILL, NEDD9, CDC42EP5, DCTN1, CELSR1, KANK2, SVIL, CLASP1, NRP1, TMOD2, WASF1, MAP6, ATXN7, AMOT, TRPV4, CAPG, TRPM2, MYADM, INPP5K, MAPT, PPFIA1, DNAI3, PFN2, PDGFRA, STMN2,
SMIM22, CX3CL1, CAPN10, NAT9, ATAT1, TRIM36, GSK3A, RAB40B, MIR1-1, HRAS, HIP1R, SSH2, COTL1, MYO3A, CHMP1A, SDC4, HAUS7, SPATA4, PPM1F, RND3, RND2, TACR1, PAK2, HAX1, RGCC,
NUMA1, CDK5RAP2, PARP3, CLN3, HAUS5, SLAIN2, TMEM67, MARK2, CLIC4, C9orf72, FERMT2, RHOD, RBM14, SLC4A2, PICK1, NAA20, GSK3B, CDH5, BRCA1, PLXNB1, KANK3, PRKCD, FSD1, CARMIL1, RHOBTB1,
WASF3, PXN, SH3PXD2B, HCK, PROX1, CCL26, ACTN2, TTBK2, SH3BP1, KIF21A, PIK3CA, CHMP4BP1, AP1AR, SASS6, EPHA3, CIB1, CYFIP2, BORA, OR2A4, CAPZA3, AKAP9, FNBP1, RASA1, PLK1, CCDC15,
GBA2, DMTN, STMN1, PLXNA3, OAZ3, PRKAA2, PAK3, CHMP2B, ARHGEF18, GSN, NPM1, SIGLEC15, SLAIN1, STIL, SHANK1, ANKRD53, NEXN, CSF1R, ADD1, S100A10, NGEF, MAP9, SSH1, FCHSD2, ARAP1,
MAP1S, MIR20A, HAUS1, FZD10, BRK1, FGF13, ARPC5L, TRIM37, WNT4, ALMS1, MIR214, PTGER4, CAPN6, KANK4, GPM6B, SPEF1, XIRP2, NF2, HRG, RAE1, CAPZB, PDGFA, WASH6P, DVL2, HDGFL3,
C15orf62, CEP70, SEMA5A, DAPK3, ARF6, SYNPO2, SYDE1, FNBP1L, HDAC6, CPAP, WASHC4, LMOD2
